# PE(P-16:0/20:0)

Organism: Homo sapiens
Source: Harmonizome dataset HMDB Metabolites of Enzymes
Set type: metabolite
Association: protein-metabolite associations by manual literature curation
Measurement: association by literature curation

Genes (30):
- ABHD4 (abhydrolase domain containing 4, N-acyl phospholipase B)
- ATP10A (ATPase phospholipid transporting 10A (putative))
- ATP10B (ATPase phospholipid transporting 10B (putative))
- ATP10D (ATPase phospholipid transporting 10D (putative))
- ATP11A (ATPase phospholipid transporting 11A)
- ATP11B (ATPase phospholipid transporting 11B (putative))
- ATP11C (ATPase phospholipid transporting 11C (ATP11C blood group))
- ATP8A1 (ATPase phospholipid transporting 8A1)
- ATP8A2 (ATPase phospholipid transporting 8A2)
- ATP8B1 (ATPase phospholipid transporting 8B1)
- ATP8B2 (ATPase phospholipid transporting 8B2)
- ATP8B3 (ATPase phospholipid transporting 8B3)
- ATP8B4 (ATPase phospholipid transporting 8B4 (putative))
- ATP9A (ATPase phospholipid transporting 9A)
- CEPT1 (choline/ethanolamine phosphotransferase 1)
- NAPEPLD (N-acyl phosphatidylethanolamine phospholipase D)
- PEBP1 (phosphatidylethanolamine binding protein 1)
- PEBP4 (phosphatidylethanolamine binding protein 4)
- PISD (phosphatidylserine decarboxylase)
- PLD1 (phospholipase D1)
- PLD2 (phospholipase D2)
- PLD3 (phospholipase D family member 3)
- PLD4 (phospholipase D family member 4)
- PLSCR1 (phospholipid scramblase 1)
- PLSCR2 (phospholipid scramblase 2)
- PLSCR3 (phospholipid scramblase 3)
- PLSCR4 (phospholipid scramblase 4)
- PLSCR5 (phospholipid scramblase family member 5)
- PLTP (phospholipid transfer protein)
- SELENOI (selenoprotein I)

Link: http://www.hmdb.ca/metabolites/HMDB11347
